# NAD+ binding (GO:0070403)

Organism: Homo sapiens
Source: miEAA, GO Annotations indirect mature

microRNAs (214):
hsa-let-7b-5p, hsa-let-7c-5p, hsa-miR-1-3p, hsa-miR-106a-3p, hsa-miR-106b-5p, hsa-miR-1206, hsa-miR-124-3p, hsa-miR-1247-3p, hsa-miR-126-3p, hsa-miR-126-5p, hsa-miR-1272, hsa-miR-128-3p, hsa-miR-1283, hsa-miR-1285-3p, hsa-miR-129-5p, hsa-miR-132-3p, hsa-miR-133b, hsa-miR-135b-3p, hsa-miR-138-5p, hsa-miR-142-5p, hsa-miR-151a-3p, hsa-miR-155-3p, hsa-miR-155-5p, hsa-miR-17-5p, hsa-miR-181a-5p,
hsa-miR-181b-5p, hsa-miR-181c-5p, hsa-miR-185-5p, hsa-miR-192-5p, hsa-miR-193a-3p, hsa-miR-193b-3p, hsa-miR-196a-3p, hsa-miR-199a-5p, hsa-miR-199b-5p, hsa-miR-200c-3p, hsa-miR-204-5p, hsa-miR-20a-5p, hsa-miR-20b-5p, hsa-miR-21-3p, hsa-miR-21-5p, hsa-miR-215-5p, hsa-miR-216a-5p, hsa-miR-217-5p, hsa-miR-218-5p, hsa-miR-22-3p, hsa-miR-221-3p, hsa-miR-23b-3p, hsa-miR-26b-5p, hsa-miR-29c-3p, hsa-miR-302a-5p,
hsa-miR-3065-5p, hsa-miR-30c-1-3p, hsa-miR-30c-2-3p, hsa-miR-3121-5p, hsa-miR-3152-3p, hsa-miR-3160-3p, hsa-miR-3179, hsa-miR-3187-3p, hsa-miR-3187-5p, hsa-miR-3190-5p, hsa-miR-331-3p, hsa-miR-335-5p, hsa-miR-34a-3p, hsa-miR-34a-5p, hsa-miR-3606-3p, hsa-miR-3609, hsa-miR-3613-3p, hsa-miR-3617-5p, hsa-miR-3660, hsa-miR-3662, hsa-miR-3674, hsa-miR-3680-3p, hsa-miR-369-3p, hsa-miR-371a-5p, hsa-miR-371b-5p,
hsa-miR-372-5p, hsa-miR-373-3p, hsa-miR-373-5p, hsa-miR-374a-5p, hsa-miR-374b-5p, hsa-miR-375-3p, hsa-miR-3919, hsa-miR-421, hsa-miR-4282, hsa-miR-4289, hsa-miR-4424, hsa-miR-4474-5p, hsa-miR-4477a, hsa-miR-4487, hsa-miR-449a, hsa-miR-449b-5p, hsa-miR-450b-5p, hsa-miR-452-3p, hsa-miR-4526, hsa-miR-4529-5p, hsa-miR-455-3p, hsa-miR-4640-3p, hsa-miR-4643, hsa-miR-4680-5p, hsa-miR-4694-5p,
hsa-miR-4714-3p, hsa-miR-4729, hsa-miR-4742-3p, hsa-miR-4756-3p, hsa-miR-4762-3p, hsa-miR-4786-5p, hsa-miR-4789-5p, hsa-miR-4790-3p, hsa-miR-4802-3p, hsa-miR-486-5p, hsa-miR-491-3p, hsa-miR-495-5p, hsa-miR-507, hsa-miR-513a-3p, hsa-miR-513c-3p, hsa-miR-513c-5p, hsa-miR-514b-5p, hsa-miR-5189-5p, hsa-miR-519d-3p, hsa-miR-520c-3p, hsa-miR-520g-3p, hsa-miR-520h, hsa-miR-539-5p, hsa-miR-543, hsa-miR-548a-3p,
hsa-miR-548a-5p, hsa-miR-548ab, hsa-miR-548ad-5p, hsa-miR-548ae-5p, hsa-miR-548ah-5p, hsa-miR-548ak, hsa-miR-548am-5p, hsa-miR-548ap-5p, hsa-miR-548aq-5p, hsa-miR-548ar-3p, hsa-miR-548ar-5p, hsa-miR-548as-5p, hsa-miR-548at-5p, hsa-miR-548au-5p, hsa-miR-548av-5p, hsa-miR-548ay-5p, hsa-miR-548az-3p, hsa-miR-548b-5p, hsa-miR-548bb-5p, hsa-miR-548c-5p, hsa-miR-548d-5p, hsa-miR-548e-3p, hsa-miR-548f-3p, hsa-miR-548h-5p, hsa-miR-548i,
hsa-miR-548j-5p, hsa-miR-548k, hsa-miR-548l, hsa-miR-548o-5p, hsa-miR-548w, hsa-miR-548y, hsa-miR-557, hsa-miR-558, hsa-miR-5582-3p, hsa-miR-5586-5p, hsa-miR-559, hsa-miR-5680, hsa-miR-5692b, hsa-miR-5692c, hsa-miR-5694, hsa-miR-580-3p, hsa-miR-587, hsa-miR-609, hsa-miR-612, hsa-miR-615-3p, hsa-miR-616-5p, hsa-miR-641, hsa-miR-6499-3p, hsa-miR-6505-5p, hsa-miR-6516-3p,
hsa-miR-6516-5p, hsa-miR-653-3p, hsa-miR-653-5p, hsa-miR-661, hsa-miR-664a-3p, hsa-miR-664b-5p, hsa-miR-6719-3p, hsa-miR-6730-3p, hsa-miR-6731-5p, hsa-miR-6771-3p, hsa-miR-6788-5p, hsa-miR-6847-3p, hsa-miR-6849-3p, hsa-miR-6859-3p, hsa-miR-6860, hsa-miR-6864-5p, hsa-miR-6871-5p, hsa-miR-6878-5p, hsa-miR-7-5p, hsa-miR-7151-5p, hsa-miR-7153-3p, hsa-miR-7156-3p, hsa-miR-7515, hsa-miR-769-5p, hsa-miR-7845-5p,
hsa-miR-8054, hsa-miR-8084, hsa-miR-8085, hsa-miR-877-5p, hsa-miR-885-5p, hsa-miR-887-3p, hsa-miR-888-5p, hsa-miR-889-3p, hsa-miR-9-5p, hsa-miR-92a-3p, hsa-miR-93-3p, hsa-miR-93-5p, hsa-miR-939-3p, hsa-miR-99a-5p
